Organism: Homo sapiens
Source: Harmonizome dataset GeneSigDB Published Gene Signatures
Set type: PubMedID
Association: gene-PubMedID associations by PubMedID of publication reporting gene signature
Measurement: association by data aggregation

Genes (43):
UBE2A, SCFD1, SMARCE1, RBM25, WDR83OS, OXCT1, BPTF, SMARCA1, USP32, PDCD5, UBE2D2, SNRPN, SDHB, SMC4, DDAH1, NDUFS5, CHEK1, NUS1, RBMX, CDC123, HSD17B10, TREM2, PRICKLE3, RHOQ, EFNB2,
AMPD2, TWIST1, TMPO, IL6ST, TTL, CLK3, MCM2, MS4A3, CENPA, LIG1, CMC4, HSPA4, CDK11A, ZNF184, GDI1, MATR3, CDC20, PJA2

Set: 16166288-Table4
Study: PMID:16166288
Link: http://genesigdb.org/genesigdb/signaturedetail.jsp?signatureId=16166288-Table4
